# mmu-miR-3104-5p

Organism: Mus musculus
Source: Enrichr library TargetScan microRNA 2017
Set type: predicted targets of a microRNA
Resource: http://www.targetscan.org/

Genes (1605):
Brd2, Dpysl2, Irf4, Nsf, Pcdhgc4, Cfl1, Xdh, Nt5dc2, Kcnab3, C1ORF21, Nfix, Creb5, Trim45, Itih5, Appbp2, Slc39a14, Kcnma1, Limd1, Bdkrb2, Etv3l, Ubp1, Enpp7, Vps37c, Plin5, Pcdhgc5,
Npat, Nanos1, Psapl1, Arl3, Atg4b, Gorasp2, Sbk1, Gpbp1, Hepacam, ZNF275, Klhl42, Cacna1c, Foxc1, Ak9, F5, Kcnj4, Ptprj, Pcsk5, Bad, Mon1b, Phf19, Pla2g4d, Otp, Gramd2a, Ncaph,
Col26a1, ZNF362, Mef2d, Dnajc14, Gh, Pa2g4, Nfia, Ube3b, Mrap2, Dcun1d5, Nes, Mark2, Klf13, Dact1, Fcgrt, Mylk, Cacna1b, Ccdc97, Dicer1, Pcdhgc3, Ranbp10, Ctif, Tollip, Htr1f, Trem1,
Olr1, Adamts10, Akip1, Disc1, CLTCL1, Vstm2l, Mtcl3, Tmem114, Slc9a1, C18ORF25, Elob, Nrk, Ifrd2, Lipe, Gigyf1, Mfge8, Lgi3, Flt1, Itgae, Ndst1, Rcc2, Xkr6, Tmed2, Pklr, Tmod1,
Sftpa1, Scamp5, Psma5, Mrpl17, Esrra, Kcnn4, Pdp2, Fxyd3, Mocs1, Casz1, Rnf19b, Myo3a, Rnf141, Dlg2, Ebf4, Stum, Scrt1, Cplx1, Syngr3, Zfp770, Nhlh1, Cadps, Clasp1, Efna2, Sox6,
Ndrg2, Acot7, Bckdk, Vamp2, Prrt1, Gpr156, Marveld1, Gfra1, Actn4, Nherf2, Gga1, Pcdhga6, Hunk, Tafa3, Sp1, Gpatch8, Wdfy3, Ube3a, Txn2, Tspoap1, Syngr4, Mecp2, Spata6, Hspa12a, Tspan7,
ZNF398, Dcxr, Tgfbr1, Pik3cd, Kcnb2, Nfat5, Poldip2, Sh3gl1, Hcn3, Mapk3, Lynx1, Fbrs, Ube2r2, Kmt2d, Kif3c, Chst15, Camk2n2, C19ORF44, Gcnt1, Cyp2u1, Reps2, Usp46, Zcchc24, Sh3pxd2a, Tex13b,
Col6a6, Syn2, Mbp, Yrdc, Atf7, Fjx1, Git1, Rundc1, Igf2bp3, Gna13, Slc27a4, Vsx2, Mcc, Ntng1, G2e3, Aatk, Max, Cxcr2, Clybl, Ddr1, Hnrnpul2, Gata2, Cnnm2, Poldip3, Scrt2,
Minar1, Atcay, Phf21a, B3gnt7, Sipa1l3, Ero1a, Jade2, Adra1b, Dact3, KIAA0930, Timp2, Prmt6, Fmnl3, MFSD4B, Sntb2, Rasal1, Ank2, Il16, Gypa, Nccrp1, Fam131b, Cdc42bpa, C10ORF55, PIH1D3, Impdh1,
Kmt2a, Rnasek, Tspyl2, Prrc2b, Myt1l, Tcfl5, Tubgcp3, Dusp7, Elovl2, Sds, Nav2, Il6ra, Lhx5, Ipo9, Actc1, Pitx3, Psd2, Msx2, Gdf6, Wipf2, B3gat1, Uvrag, Irs2, Sh2d1b1, Dok3,
Pde8a, Grpel2, Ncald, Slc16a3, Ppm1e, Cyp7a1, Srxn1, Peli2, Fignl2, Tmem63b, Mtus1, Onecut2, Ptgr3, Prkaa2, Chst3, Nicn1, Ypel2, Ttpal, Cryz, Notch3, Pou2f3, Trio, Anxa6, Lgi2, Chrm1,
Tedc2, Serac1, Upf1, Pou2af1, Mettl1, Tor1b, Cic, Itpkb, Susd4, Nacc1, Fbxl16, Hoxa6, Lmf2, Sod2, Sptssa, Setd7, Abhd8, Pdgfa, ZNF197, Samd12, Thy1, Ntrk2, Mxd1, Kif1a, Epha8,
Gm39501, Pkp1, Tmem108, Lypla2, Arhgap35, Ro60, Kxd1, Cebpa, Matcap1, Glrx5, Hoxc13, Colgalt2, Igf1r, DIRC1, Limk2, Pcdhga7, Atp1b2, Dse, Trp53i13, KRTAP10-11, Pde1b, Wdr47, Ago1, Rrad, F11r,
Klf15, Celf3, Pura, S1pr2, Exoc5, Btg1, Smim12, Bclaf3, Stim1, Gpr173, C10ORF82, Spsb1, Prdm11, Slc20a1, Ccdc42, Ttc9, PRR5-ARHGAP8, Anpep, Cmip, Dgkd, Pitx1, Snx6, Myoz3, Prdm16, Slc43a2,
Bckdha, Kcnj12, Lrp1, Pcdhgb2, Smad3, Elfn1, KIAA1522, Tmcc1, Rab15, Psd4, Hpd, C15ORF52, Rnpep, 4833439L19Rik, Ankrd2, Ubxn2b, C1qtnf5, Atp13a3, C7ORF71, Nav3, Lpar5, Leprot, Epb41, She, Sim2,
Srgap2, Bach2, Srgap3, Fosl2, Plagl2, Hdlbp, Dctd, Igfbp5, Glg1, Dclk1, Prrg2, Rep15, Ssr1, Gnal, Endod1, Cntnap2, Qsox1, Mindy1, Tmem33, Sp2, Foxn3, Acvr2b, Trim55, Ky, Copa,
Fgf11, Tbcd, Zc3h12a, Ahcyl2, Pdia3, CHST6, Zfp319, Pim1, Dok5, Kcne5, Acvrl1, Cish, Adcy1, Dkk3, Mgll, Nat8l, Slc25a30, Dhtkd1, Phyhip, Sav1, Tafa5, Sox12, Cnot6l, Zmynd11, Hmga1,
Grk3, Samd4b, Gabre, Parm1, Tbc1d9, Pcdh1, Arpp21, Foxp4, Igfbp4, Kazn, Nutm1, Krt23, Pdpk1, Enah, Fkbp5, Dbn1, Fibcd1, Cnksr3, Prkn, Nfic, Ccl22, Pou2f2, Cux1, Atp6v1c1, Grik3,
Natd1, Dgkq, Zfp629, Egflam, Fam43a, Med31, Btbd2, Slc2a8, Slc6a17, Haus6, Ralgds, Slc25a29, Foxj2, Ubr2, Ppp1r1c, Pde6a, Mn1, Pick1, Alg1, Agap2, Sod3, Ebf1, Sez6l2, Ctnnbip1, Trim46,
Ube2g1, Cftr, Pcdhga1, Cxcl16, Agap3, Pcdh19, Pcgf2, CSHL1, Cd93, Bckdhb, Tgfa, Nkx2-2, Slc10a2, Nfatc1, Sms, Sohlh2, Adamts4, Zbtb39, Rps6kl1, Crip2, Ubl4b, Cpeb4, Matn1, Dock9, Sap30bp,
Wac, Bend4, Sestd1, Anxa4, Nr1d1, Podn, Nwd1, Scg3, Crtc1, Tprg1, Piga, Tusc2, Smyd5, Fbxo36, C10ORF105, Slc22a20, Map3k3, Slc29a4, Cldn9, Tal1, Tmem94, Lmod3, Gng3, Mef2a, Trappc2,
Dlgap2, Padi2, Ids, Nr4a3, Dmrtb1, Kif1b, Sub1, Nova2, Cstf1, Wnt7b, Dynlrb1, Slc35b4, Aak1, Lrp4, Osgin1, Ecel1, Cacng4, Asic1, Nnat, Ss18l1, Amot, Wdr7, Ncs1, Bpgm, Wwc2,
Srrm4, Gsk3b, Aqp2, Ccbe1, Map3k10, Tubb6, Zfp710, Cpne5, Tmem109, Dnm3, Pcdhgb6, Brpf1, Upk2, Kdm5c, Tmtc4, Cyp24a1, Shisa7, Elk4, Mospd1, Tnnt2, Sh3pxd2b, Fmn1, Cnpy1, Sh3tc2, Edf1,
Gpc1, Coro2a, ZNF862, Slc25a23, Il1rap, Carhsp1, Gatad2a, Lsm12, Scnn1a, E2f7, Efnb3, Hoxc4, Adra1d, Atxn7l3, Ice1, Atp8b3, Prr5l, Tmem35a, Thra, Fgf14, Zfp652, Kmt5b, Kctd11, Trim39, Tmem154,
Galnt15, Pcp4, C17ORF102, Camta2, Ap1g1, Jph2, Igsf9b, Myog, Rnd1, CCDC169-SOHLH2, Tmem184b, Krt73, Ascl1, Bricd5, Glp1r, Rps27l, Chrna4, Kcnk10, Pcdhga8, Lig4, Txnl4b, KIAA0040, Mmel1, Ttyh3, Mb21d2,
Aldh5a1, C12ORF76, Pcdhga2, Hs6st3, Slc25a11, Hoxb6, Atat1, Espn, Fcmr, Clec4g, Srf, Arhgap8, Nlgn2, Cacng3, Flt3l, Plk1, Calcoco1, Abcb8, Ephb2, Fa2h, Fgf1, Adam11, Sp7, Pdyn, C2ORF54,
Mybph, Trarg1, Limk1, Nol6, Cnn1, Slc12a4, Rab37, Abhd2, Strn, Ptpn14, Zbtb44, Sap30l, Zc3h7b, Fzd5, Zxda, Pmp22, Pde4d, C7ORF73, Rem2, Klf6, Prom2, Ppp3cb, Wdr55, Dmpk, Tmem151b,
Lpp, Cacnb1, Grina, Tmem132e, Cbx7, Numbl, Kbtbd12, Enpp1, Serinc5, Pum1, Rgl1, Bcl9l, Banf1, Ssc5d, Atxn1, Mgat5b, Kcnn3, Abcc1, Micos10, Snx29, Cbln3, Ccdc184, Nufip2, Faim2, Prnd,
Pds5b, Rell2, Aff2, Ino80d, Pcbp4, Agbl3, Lrrc8c, Fbxw11, Ncan, C1qtnf6, Cabin1, Slc7a1, Grid1, Hs2st1, ZNF780B, Col5a2, Tmed10, Itga10, Plxna3, Fxyd1, Atg13, Kif21b, Ccdc71l, Tstd2, Pecam1,
Rgcc, Ckm, Msi1, Hoxa1, Myh9, Tbc1d24, Nck2, Prrg3, Ccnjl, Npr2, Kdm2a, Farp1, Ralgps1, Smarcd2, Chst14, Pglyrp4, Dsg2, Klf16, Fam110a, Tgfb2, Zic1, Myo1d, Adra2a, Calm2, Mcrip1,
Cep170, Lonp2, Cpb2, Tab3, Pcdhga4, Svop, C5ORF56, Heca, Col24a1, Patj, Bak1, Gpr26, Cyp8b1, Prkag1, ALG1L, Pcdhga11, Alx4, Dock6, C1qtnf1, Efna3, Wwtr1, Fbxl14, Kif14, Rbm15b, Ppp1r16b,
Kdm6b, Efr3b, Dag1, Pcdhga9, Nfam1, Pebp1, Igf2bp1, Gfod2, Kcna3, Sipa1, Nog, Psmd12, Setdb2, Gramd2b, Syp, Drc8, Nefh, Arfip2, ZNF605, Shisal1, Bahcc1, Lmo4, Pik3ap1, Slc13a1, Edem3,
Tmem120a, Pcdhgb7, Pbdc1, Osbpl7, Zdhhc8, Efemp2, Srp54a, Gsg1, Fam20b, Sfxn2, Fasn, Dlx3, Ldb3, HIST2H2BF, Clmn, Mfap3l, Asb6, Cyb561, Nfasc, Xkr9, Pllp, Clcf1, Plekhg3, Wwox, Xrra1,
Ppp1r18, Stk35, Grin2d, Map9, Pld1, Pou4f3, Ankrd13b, Neurl1b, Pcdhb4, Ccdc50, Akain1, Cyb561d1, Apba1, Gadd45b, Nomo1, Ptpn11, Slc35a4, Znrf2, Abtb3, Rhoq, Lrch4, Dlx2, Spred2, Tbl1x, Ssh1,
Cuta, Camta1, Gbf1, Tulp1, Icmt, Anxa11, Fam120c, Metap1, Cds1, Rasgrp3, Nxph3, Cd99l2, Kif5c, Cldn19, Spry4, Nhej1, Srl, Cnot3, Grk2, Armc7, Fmo5, Ccnd2, Gdf11, Amotl2, Dock1,
Grb10, Dok6, Dlg3, Stx17, Flt4, Sema6c, Pomc, Sh3bp4, Psat1, Chd5, Eln, Luzp1, Fnbp4, Nxpe3, Pianp, Ablim2, Fmnl2, Mylip, Dennd1b, Tbl2, Lct, Ppp1r12b, Cplx2, Ca1, Celsr2,
Pfn1, Gp1ba, Kcna1, Dlx5, Tspan11, Marcks, Vdac2, Cdk6, Msrb1, Cdip1, Wbp2, Kctd2, Mprip, Gsk3a, KIAA1755, Map2k4, Nedd4l, Map2k7, Agfg1, Tnfrsf1b, Igfbp3, Kcnk3, Tnrc6b, Slc41a1, Kcnc1,
Nfkbid, Rb1, Atg16l1, Chrnb2, Ndufa11, Loxl4, Rrp1b, Epas1, Dcx, Ptpa, Slc24a2, Auts2, Trmt9b, Lrrc41, Plekhg4, Mrps10, Rell1, Spata2, Chst1, Fnbp1, Cdca4, Psme1, Ctdsp2, Shroom3, Zfp385a,
Nrsn2, Ttbk1, Daam2, Syne2, Dazap2, Synrg, Smg6, Tmem201, Bcl11b, Dld, Tns1, Ms4a4a, Slc29a3, Gipc3, Arhgef2, Apex2, PCDHGB3, Pcdhgb5, Cdc42ep2, Hydin, Lsm14a, Atp11a, Ngf, Tkfc, Meiob,
Slc7a14, Tagln3, Kcnk2, Urod, Vgll2, Gnai2, Cited4, Nipal3, Egr3, Csmd1, St8sia2, Nudt18, Map6, Agpat3, Stx1a, Abce1, Helz, Rcan2, Axdnd1, Cybb, Ldoc1, Vpreb3, Myo1c, Cbln2, Nid1,
Ptprb, Iqsec3, Dcaf8, Serpina9, Bcan, Lrrc14, Ccdc8, Hs6st1, Tspear, Ampd2, Unc5b, Ranbp6, Smarcd1, Ffar4, Cib1, Sema6a, Sfrp5, Yipf6, DCANP1, Rnf187, Pcdhga5, Cacul1, Fbxl19, Map7d1, Eif4ebp2,
Psma2, Pafah2, Dgcr2, Dram1, Akap3, Stac2, Hs3st5, Tob2, Rdh11, Tacc1, Traf3, Junb, Elmo2, Men1, DEFB119, C5ORF51, C6ORF223, Lamc1, Chpf, Hoxc6, Dll3, Plbd2, Cd164l2, Fbln1, Ado,
Caln1, Xpr1, Ctla4, Vps13d, Pcdhga3, Rtn1, Shank3, Agpat1, Slco2b1, Gm13377, Ca7, Prr14l, Col8a2, Foxo3, Cacna1d, Pcdhgb1, Mul1, Klhl5, Secisbp2l, Rps6ka2, Entrep3, Fshb, Klhl3, C16ORF54, St6gal2,
Thg1l, Pde8b, Cand2, Rims3, Depdc1b, Cavin1, Crppa, Cdcp2, Mblac2, Fzd7, Pex6, Sun2, Klhl30, CXORF40A, Brpf3, Tox2, Rgs16, Camk2a, Mapk8ip2, Fhip2b, Ubfd1, Rab11fip5, Cadm3, P4ha3, Lipg,
Trappc10, Unc5c, Psme3ip1, Erg28, Trim66, Eeig1, Rasgrp1, Rrp7a, Lhfpl1, KIAA0408, Cdon, Rbm12b1, Ralgapb, Scube1, Bicdl1, Angel1, Mtmr3, Ube2n, Glyr1, Snx30, Ntrk3, Mpeg1, Wiz, Tceanc2, Kcna6,
Arid4a, Iglon5, Gtse1, Tspan5, Camkk2, Cd40, Ttc13, Git2, Stxbp1, Tspan9, Grm1, Arhgef12, Alx3, Kat7, Add1, Ece1, Anapc13, Mfrp, Thap3, Palm, Dnajb12, Tbkbp1, Dpysl4, Ksr2, Shisa9,
Slc17a8, Cldn12, BTN3A2, Dapk2, Usp11, Rap1gap2, Cacna1e, Slc6a6, Brsk1, Mkln1, Arl8a, Sgms2, Arhgdia, Rtp1, Cnga2, Fam219a, Nfe2l1, Plekhm2, Fastkd2, Nell2, Atp8b2, Mavs, Adgrl1, Sox10, Fgf5,
Dele1, Amotl1, Ldlrad2, Mafk, Adcyap1r1, Derl3, Wdfy1, Slc13a5, Gpr55, Drd5, Fgf13, Sapcd2, Zc3h3, ZNF213, Apom, Cisd3, Cemip, Mturn, Irx4, Plod2, Pnpla3, C20ORF203, Vipr1, Hmbox1, Nsun5,
Cyp26b1, Itpr3, Tmem185a, Ankrd23, Nf2, Hook3, Rab5c, Map3k9, Sgsm3, Nrl, Taok1, Vcl, Tpm3, SLC22A31, Fnbp1l, Diaph1, Dnmt3b, Arpc4, Rgs6, Setbp1, Ddx17, Spry2, Smc1a, Elf3, Ulk1,
Slc44a5, Creb3l1, Vps37d, Vax1, Hoxb3, Coro1b, Slc46a2, Rab11fip4, Adgrg1, Tfe3, Sncb, Fmod, Nedd8, Rgma, Cngb1, Prl3b1, Rbm27, Dab2ip, Efcab14, Grem1, Snapc1, Mdm4, Pex14, Cldn18, Ywhag,
Cnp, Kif3b, Pgf, Scg2, Marcksl1, Dgkb, Syngap1, Mob4, TAZ, Larp1, Aoc3, Atg2b, Blk, Fam222a, Snx27, Ank1, Mbtps2, Mllt1, Gnao1, Abl1, Bmp1, Ipmk, Rffl, Mob1b, Znrf3,
Lmtk3, C11ORF95, Hoxa11, Csrnp1, Kpna1, Ccdc69, Bbs7, Dcaf7, Dennd6b, Hoxd4, Alcam, Acox1, Pgap3, Rybp, Zfx, Pnma3, Gpr61, Ube2d4, Htt, Spata13, Slc38a12, Pakap, Zeb1, Ankrd52, Ibsp,
Slc4a2, Acer2, Dmbx1, Coa7, Mxd4, Unc119b, Capn15, Slc14a1, Dtx4, Elavl1, CCNI2, Actr10, Podnl1, Lgals8, Cd3e, Eda2r, Gprc5b, Ivd, Trim67, Vangl1, Ccnl2, Scaf1, Nfib, Slc25a1, Sirt7,
Nynrin, Dyrk1b, CYP2C9, Fzd2, Chst12, Golgb1, Ubr7, C8ORF86, Adamts7, Cog5, C10ORF90, Prune2, Pcdhga12, Zbtb2, Iqsec1, Mrgprf, Ptprt, Cyb5d1, Rph3al, Sppl2b, Nrap, Ppp1r10, Cmtm4, Rara, Lmo3,
Zbtb7b, Sdk2, Camkmt, Gdnf, Cpm, Kctd10, Trim25, Adcy9, Serp2, Mcm7, Mras, Kremen2, Ip6k2, Sprn, Trim9, Cyb5b, Maf, Tle3, Tspan17, MS4A6A, NOMO3, Slc12a6, Mdfi, Ascl2, Pcdhgb4,
Cers1, Rad51b, Gramd1b, Tanc1, Ppp2r5b, Slc34a2, Smarcc2, Ror2, Efnb1, Dlgap1, Mast3, Bcorl1, Kif13a, Dsel, Ptms, Pappa, Kcnh6, Spr, Cpne9, Reck, Zdhhc18, Pknox2, KRTAP10-7, Tshz2, Fhdc1,
Ncor1, Dagla, Rassf3, Tmem209, Gnb5, Syt3, Inf2, Bnc2, Kctd20, Bdh1, Syngr1, Smurf1, Paxx, Fam53b, Psors1c2, Tox, Hemk1, Pdlim4, Rasl10b, Aebp2, Shprh, Hic2, Slc26a1, Tsc22d4, Prl3d1,
Ncam1, Mbnl3, Zfp407, Ddx21, Taok3, Zbtb18, Cd74, Mrpl43, Trp53, Nipa2, Unc119, Pnma8b, Sorbs3, Fam131a, Col19a1, Hdac8, Lif, Celf2, Csrnp2, Tpp1, Bin1, Gadl1, Clk2, Zfp382, Gfod1,
Ccng2, Ppp1r11, Pdxk, Ncdn, Rapgefl1, Casp14, Tada2b, Abat, Zfp46, Sox11, Sema7a, Cnksr2, KIAA1147, Denr, Tln2, Pld2, Rab31, Cep164, Hdac11, Ppdpf, Slc11a1, Dab2, Arhgap32, Itpk1, Septin8,
Capns1, Gucd1, Naga, Lancl2, Zfp385b, Angptl1, Unc13a, Syt2, Lrrc20, Pyroxd1, Rgmb, Sdc3, SERPINA1, Dsc2, Hs3st4, Rfx7, Foxn4, Prss54, Sema3g, Cd3g, Sbno1, Nfatc4, Grip2, Cntn2, Afap1,
Atp2a3, Fut4, Ctnnd1, Mdga1, Dennd1a, Cacng2, Mknk1, Parp1, Pcdhga10, Tmem178, Adra2b, Glipr2, Daam1, Polr2c, Tcf4, Tmem235, Pdk3, C1ORF159, Trabd, Vcam1, Foxe1, Nrg2, Wee1, Slc28a1, Pacsin1,
C1qtnf7, Tnip1, Fam234b, Elfn2, Cldn4, Prlr, Pi4k2a, Lrfn1, Fosb, Tfeb, Snupn, Tmem26, Vash1, Sack1h, Zfp618, Mon2, Ucma, Tbrg1, Cd300e, Ina, Slitrk1, Dhdds, Zfp507, Irgq, Sec14l1,
Pear1, Rnf111, Kcnq4, Dlgap4, Mtf1, Barhl1, Ywhab, Clec3a, Cdc25a, Foxn1, Tbx3, Pax7, Hspbp1, Mtg2, Tex44, Rab3b, Osbpl1a, Ly6g5c, Nrp1, Atxn2l, Clip2, Arhgef6, Acad8, Nodal, Zfp36l1,
Rbp2, Psd, Rflnb, Stkld1, Sh2d5, Dpf1, Eya3, Agfg2, Hspb6, Ildr2, Spock2, Nktr, Bcl7a, Suv39h1, Tmem91, Gng12, Lrrn2, Zbtb4, Lhfpl3, Cnpy3, Mapt, Tfcp2l1, C19ORF47, Eif4e3, Gosr2,
Prickle2, Pcyt1b, Arf5, Plekhm1, Tuba1b
